Disease: cataract 23
Species: Xenopus laevis
Database: Alliance of Genome Resources disease annotations
Description: A cataract that has material basis in heterozygous mutation in the crystallin beta-A4 gene (CRYBA4) on chromosome 22q12.
Identifier: DOID:0110271
Synonyms: cataract 23, multiple types; cataract 23, multiple types, with or without microcornea; CTRCT23; lamellar cataract 23
Parent terms: is a cataract
Evidence codes: IEA electronic annotation

Associated genes (2):
- cryba4.L (crystallin beta A4 L homeolog): implicated via orthology, IEA based on CRYBA4 (Hsa)
- cryba4.S (crystallin beta A4 S homeolog): implicated via orthology, IEA based on CRYBA4 (Hsa)
